Organism: Homo sapiens
Source: Harmonizome dataset DepMap CRISPR Gene Dependency
Set type: cell line
Association: gene-cell line associations by sensitivity of cell line to gene knockdown
Measurement: relative cell proliferation

Genes (217):
ENTPD5, TMEM245, GJB1, NEMP1, HNF4A, CEP120, ITPA, CTBP1, SPOP, UBAC1, BAMBI, CCL23, TRIB1, SQSTM1, OSBPL11, FRAT1, CELF1, BLCAP, KDELR2, TM9SF3, MAFG, HNF1A, MCTS1, ARID1B, ELK1,
TMEM47, UFSP2, API5, KLB, CFP, SLC25A33, OOEP, RHOT2, BMPR2, FOXA2, TAPT1, VSIG10, CCL16, GOLT1A, DNAJB11, MARCHF6, FZD10, OR13C2, DEF6, NFE2L2, FBXW10, CDV3, SSX7, PRKCSH, CDH5,
MOGS, BMPR1A, SLC35B4, GANAB, ODR4, EXOC7, SRM, ATAD3B, HOXB2, SPA17, KRTAP9-8, OR2T4, GLRX, POTEH, FRAT2, OSBPL9, TRIP6, PTGDS, CXorf38, SLC33A1, CDK5RAP3, LTB4R2, HNRNPA3, RGS20, AJM1,
ZBTB34, LIN28B, MOG, CFAP52, CCP110, TRPV6, NTRK1, NME6, CLU, WIZ, RBM45, CYP4B1, HOGA1, HOOK1, CYP2D6, TMEM259, ARID3A, BOD1L1, LCE3E, GATA4, MAGEA6, KRTAP9-9, SHCBP1L, PUM1, CIB4,
HSP90AB1, MAPKAPK5, GPR4, POTEF, TSR3, DNAJC22, SURF4, WDR45B, DGUOK, CCL18, FHOD1, HUS1B, CEP350, ACO1, ASNS, FAAH, GSTM2, OR6C75, SIRPB2, ZNF70, NMS, CLIC6, GRIN1, SHC2, TACR2,
CEP135, TPPP, CPAP, MPV17, CD53, OR4A5, ANKS6, FAM222A, C5orf34, NCOR1, ALDH18A1, FGFR4, PIGV, CFAP44, SMIM24, FAM171A2, PTP4A1, MSI1, NEO1, ADAMTS2, GTPBP8, NRSN2, ZDHHC11, MIB1, LCE3C,
COG7, LEMD2, FBXO11, MGA, STT3A, CCDC180, TRIP13, ANP32D, PPIL6, CFDP1, FCSK, PCCB, STEEP1, SAMD4A, GPT2, TP53I3, TEDC1, CORT, KDM4A, MADCAM1, RAB11FIP5, PIM1, ENHO, SMIM20, CHIA,
MID1IP1, SLA, ERN1, NRXN1, AGBL4, CEP55, DCAF11, SYNGR3, PDCD6, RASAL2, CEBPA, NARS2, TOR4A, TRAPPC2L, CRNN, B4GALT7, NEUROD2, POU3F1, ZNF200, UBE2G2, MTFMT, CCDC177, PIGC, ECSIT, OR10G2,
SMURF1, FMO1, SGO2, SLC25A25, NPAS2, PTP4A3, PET100, CTRB1, MGAT5B, C4orf17, RFPL2, RCOR1, HSD17B12, CHGB, TINAGL1, HEMK2, CHRNA3

Gene set: HUH1
cell line derived from liver (Cancer Cell Line Encyclopedia)
Link: https://depmap.org/portal/cell_line/ACH-000475
